Organism: Danio rerio
Source: Alliance of Genome Resources disease annotations
Evidence codes: IEA electronic annotation

Associated genes (1):
- prss56 (serine protease 56): implicated via orthology, IEA based on PRSS56 (Hsa), Prss56 (Mmu)

Disease: isolated microphthalmia 6
An isolated microphthalmia characterized by autosomal recessive inheritance reduction in eye size that is restricted to the posterior segment of the eye, extreme hyperopia, and short axial length that has material basis in homozygous or compound heterozygous mutation in the PRSS56 gene on chromosome 2q37.
Identifier: DOID:0060835
Synonyms: MCOP6; posterior nonsyndromic microphthalmia; PRSS56-RELATED CONDITION
Parent terms: is a autosomal recessive disease; is a isolated microphthalmia
